PMC10688450__F4
Homo sapiens, Harmonizome dataset PFOCR Pathway Figure Associations 2024

Link between U2AF1 and NFKB signalling in MDS and AML (Pathway Figure Optical Character Recognition, )

Study: PMC10688450
Link: https://pfocr.wikipathways.org/figures/PMC10688450__F4.html
Set type: pathway
Association: protein-pathway associations extracted from figures in published literature
Measurement: association by literature curation

Genes (7):
U2AF1, MYD88, SRSF2, IRAK4, SF3B1, MAP3K7, CASP8
